# regulation of release of sequestered calcium ion into cytosol by sarcoplasmic reticulum

Organism: Homo sapiens
Source: Gene Ontology annotations
Aspect: biological process
Evidence codes: IBA biological aspect of ancestor; IDA direct assay; IEA electronic annotation; IGI genetic interaction; IMP mutant phenotype; ISS sequence or structural similarity; TAS traceable author statement

Any process that modulates the rate, frequency or extent of release of sequestered calcium ion into cytosol by the sarcoplasmic reticulum, the process in which the release of sequestered calcium ion by sarcoplasmic reticulum into cytosol occurs via calcium release channels.

Genes annotated directly (24):
- CALM2 (calmodulin 2): involved in, IDA PMID:20226167; IBA
- DMD (dystrophin): involved in, IEA; ISS (occurs in cardiac muscle cell) PMID:20080623
- ASPH (aspartate beta-hydroxylase): involved in, TAS PMID:15041652; TAS PMID:19567751
- CAMK2D (calcium/calmodulin dependent protein kinase II delta): involved in, ISS
- JPH3 (junctophilin 3): involved in, TAS (part of regulation of cardiac muscle contraction by calcium ion signaling) PMID:19095005; IEA
- FKBP1B (FKBP prolyl isomerase 1B): involved in, IDA (occurs in regular ventricular cardiac myocyte) PMID:20431056
- CALML3 (calmodulin like 3): involved in, IBA
- SRI (sorcin): involved in, IMP (occurs in muscle cell) PMID:12754254; IDA PMID:17699613
- JPH1 (junctophilin 1): involved in, TAS (part of regulation of cardiac muscle contraction by calcium ion signaling) PMID:19095005; IEA
- CASQ2 (calsequestrin 2): involved in, ISS; IEA
- CLIC2 (CLIC family member 2): involved in, IDA PMID:15147738; IDA PMID:15916532
- DHRS7C (dehydrogenase/reductase 7C): involved in, ISS
- TRDN (triadin): involved in, TAS PMID:19567751; ISS (occurs in cardiac muscle cell); ISS; IBA
- GSTO1 (glutathione S-transferase omega 1): involved in, IDA PMID:11035031
- PDE4D (phosphodiesterase 4D): involved in, ISS (occurs in heart) PMID:16213210
- JPH2 (junctophilin 2): involved in, TAS (part of regulation of cardiac muscle contraction by calcium ion signaling) PMID:19095005; IEA
- MIR1-1 (microRNA 1-1): acts upstream of, IDA (part of regulation of cardiac muscle contraction) PMID:19131648 | involved in, IDA (occurs in cardiac muscle cell) PMID:19131648
- JPH4 (junctophilin 4): involved in, TAS (part of regulation of cardiac muscle contraction by calcium ion signaling) PMID:19095005; IEA
- CALM3 (calmodulin 3): involved in, IDA PMID:20226167; IBA
- HRC (histidine rich calcium binding protein): involved in, IGI with UniProtKB:B9EIW1 (occurs in regular ventricular cardiac myocyte) PMID:24125847
- CALM1 (calmodulin 1): involved in, IDA (occurs in cardiac muscle cell) PMID:20226167; IBA
- MIR93 (microRNA 93): acts upstream of, ISS (occurs in cardiac muscle cell; occurs in cardiac atrium) PMID:25389315
- GSTM2 (glutathione S-transferase mu 2): involved in, IDA PMID:17023043
- AKAP6 (A-kinase anchoring protein 6): involved in, ISS; IBA

Further genes annotated to more specific terms (10):
ANK2, ATP1A2, CACNA1C, CASQ1, FKBP1A, FKBP1C, MIR133A1, PRKACA, RYR2, SLC8A1

Identifier: GO:0010880
Parent terms: is a regulation of release of sequestered calcium ion into cytosol
Regulates: regulates release of sequestered calcium ion into cytosol by sarcoplasmic reticulum
Child terms with annotated genes: regulation of cardiac muscle contraction by regulation of the release of sequestered calcium ion (23); regulation of skeletal muscle contraction by regulation of release of sequestered calcium ion (5)
